# GO0072602 interleukin 4 secretion

Organism: Rattus norvegicus
Source: miEAA, miRWalk GO mature

microRNAs (1):
- rno-miR-34a-5p
